GO term: positive regulation of natural killer cell differentiation
Species: Homo sapiens
Database: Gene Ontology annotations
Description: Any process that activates or increases the frequency, rate or extent of natural killer cell differentiation.
Identifier: GO:0032825
Synonyms: positive regulation of NK cell differentiation; up regulation of natural killer cell differentiation; up-regulation of natural killer cell differentiation; upregulation of natural killer cell differentiation
Parent terms: is a positive regulation of natural killer cell activation; is a regulation of natural killer cell differentiation; is a positive regulation of lymphocyte differentiation
Regulates: positively regulates natural killer cell differentiation
Aspect: biological process
Evidence codes: IDA direct assay; IEA electronic annotation; ISS sequence or structural similarity

Genes annotated directly (4):
- AXL (AXL receptor tyrosine kinase): involved in, IDA (occurs in hematopoietic multipotent progenitor cell) PMID:18840707
- GAS6 (growth arrest specific 6): involved in, IDA (occurs in hematopoietic multipotent progenitor cell) PMID:18840707
- RASGRP1 (RAS guanyl releasing protein 1): involved in, IEA
- ZBTB1 (zinc finger and BTB domain containing 1): involved in, ISS; IEA
